SETDB1-19884255-MESC-mouse
Mus musculus (genes given as human orthologs), Harmonizome dataset ChEA Transcription Factor Binding Site Profiles

Study: PMID:19884255
Set type: transcription factor binding site profile
Association: gene-transcription factor binding site profile associations from low-throughput or high-throughput transcription factor functional studies
Measurement: association by data aggregation

Genes (1938):
SPNS1, HOXA1, CRELD1, NSD1, NUP107, LONP1, RNFT2, VSTM2B, FBXL18, ZNF526, PODXL2, TCEA2, MTAP, TSPAN2, SVIL, SEMA3F, PCDHGA5, OVOL2, TARBP2, UBB, PI4KA, TBX5, C11orf91, CHD5, ODAD3,
TBCK, KCNE1, ZNF761, APAF1, UBAC1, SKI, SOX6, CDS1, DYRK1B, SPRING1, KBTBD12, SCAF11, FMNL2, USH1G, IL22RA1, HNRNPH1, CNOT12, ZNF106, PTGES3, TYK2, RCAN2, COASY, SSR1, KLK15, PKD2,
EIF4E1B, USP12, ABHD6, PPP4C, TRMT1, ELAVL3, ZNF346, SOCS7, ARMC10, CWC27, PIK3C3, MAPK11, INSL3, TTYH3, TCL1A, EPPK1, HLA-DOA, INIP, MCAM, YWHAQ, LOC101928991, SMAD5, FADS6, RARG, DNAJC12,
HSPB1, SEMA4D, GLDC, POLE4, DENND2C, GSC, PTGES2, GTF2H2, PEX11G, AOC2, ACADM, MAN2A2, KLHL22, TIE1, RAB5B, H2AJ, OS9, DBP, ITGB1, NFXL1, KHDRBS2, ZNF263, INCA1, AAK1, SCYL3,
MOAP1, MAP1LC3B, PIANP, PFDN6, CFAP100, HOXC12, FMNL1, PCOLCE2, PRKCA, H4C1, FBXL4, INPP5F, PDCD7, TREX1, PRKRIP1, LBR, USP48, PINX1, SLC8B1, COX7A2L, GPX3, PTPRS, GNPDA2, AKTIP, MEGF9,
BTBD9, MTHFD2, VDR, NNAT, ZNF205, VKORC1L1, GNAL, HSF5, ZBTB34, COMMD3, RNPEPL1, FXYD3, C21orf91, TIPE2, OLFML3, IPPK, SNF8, CSNK2B, ACOT1, LRRC61, SMAD6, ZSCAN5B, ATP6AP2, IPO9, FLAD1,
DYNC1LI2, DBI, C6orf47, AGAP2, TFAP4, LRRC2, GTPBP2, LTN1, ANP32B, GPA33, PDGFB, CRCP, ANKRD28, ZBTB12, SMTNL2, WDR41, TSC22D4, PHOX2A, ZSWIM5, PPP1R1B, PSMB6, ITGA7, AATF, ASS1, MRO,
STX16, GDF11, ACOT7, WFDC1, EMC9, SON, TTC24, PUF60, DNAJC8, CBX7, CAPG, COPS5, SUMO3, SULF1, SEPHS2, EIF4EBP2, BAD, MYCN, GPC2, EBF2, DNMT3A, FBXW2, KEAP1, GPR45, NFRKB,
YWHAE, P2RY6, ADGRB1, GUCY1A2, ATP6V0E2, SMYD3, TNFRSF1A, TMED9, BMI1, AGPAT2, KREMEN2, ZNRF4, DUX4, UBXN1, KCTD15, GADD45B, GOLGA7, BCL11A, SLC12A2, SMAD7, LDLR, ID3, GFOD2, METTL13, SRGAP3,
ALDOA, ILK, SLC12A4, C12orf43, MAST2, ZNF326, GSG1L, CLEC18B, FCHO1, KIAA0319L, KATNBL1, CAPN12, SOX30, ITPRIPL2, NDUFA6, HMX2, CETN3, PTS, MSI2, C12orf60, CYBA, TNFRSF12A, FTL, GANAB, RAP1GDS1,
PRPF6, RIN3, ASB10, SNX24, ALG13, HDGF, PCDH8, EFEMP2, ELFN2, HOXD13, SIX2, ANP32E, PPP1R15B, P3H3, GPBP1, PDS5B, HCFC1R1, EMC7, ABHD17A, SFRP1, NKAIN3, DCAF12, OTOP3, DCAF13, HRH3,
FAM221A, CBLN3, NECAB2, ARFGEF1, ARPC5, RPS6KA4, PPAN, GALT, DZANK1, SETDB2, SOX4, STK31, TRIP4, TUBA8, FAM228B, MAP2K3, SUSD5, USB1, SUSD4, XKR5, GPR180, THYN1, PHF21A, ZCCHC3, AKAP19,
NUDT9, TRIM72, CABP1, SPRY2, WNK1, RAB25, FBXO42, NECTIN2, GPR153, EDC4, IFT27, BNIP3L, PTCH1, CRYGA, ARAP3, EIF2AK1, WFIKKN1, HSPB6, HS3ST5, HLCS, GALP, PCDHGB5, HSPD1, TM6SF2, KCTD12,
CA11, TCFL5, SURF6, ASXL2, AHDC1, ST3GAL4, VDAC3, HOXB1, CEP95, DHPS, GTF2H3, UNC13D, TK1, LRRTM3, ONECUT1, RAB40B, SRD5A3, UPK2, PCDHGA10, ATL1, GRAMD1A, ZNF519, RAD51AP2, ATPSCKMT, KCNK6,
C9orf78, DNAAF9, TRAF1, CDYL2, MAPT, FAM184A, RAB32, MAFB, DLL4, DOT1L, SFXN1, LRRC47, EIF3D, SLC16A11, TLE3, CHCHD5, KAZALD1, OTOS, ADGRB2, SPRY1, BRD8, GPC6, GPR146, CRIP1, ENDOU,
BIN1, CLDN11, POLD3, CCND3, LHX9, ETAA1, MOV10, CBX6, L2HGDH, MAPKAPK2, NCBP3, SEC23IP, MTR, MAP7D1, MRI1, STXBP1, SIM1, FKBP8, CTSF, GPAA1, TRIM52, ZPBP2, EPAS1, MAP4K2, PTGER2,
KCNQ5, FASTKD1, FKRP, BNIP3, PTOV1, CENPA, CCT5, POLM, SSTR3, ENKUR, COPRS, PPP1R15A, MYBL2, CD52, GRIN2D, SRRM2, MST1R, TRPM4, ZSCAN10, NMRAL1, PRKX, GRN, NF2, LOXL1, PTPDC1,
ATAD5, PSD, ISL2, HM13, MCM9, SLX1B, NCOA3, MBP, GGNBP1, PLSCR3, RAI14, TMEM63A, GGA1, FOXP4, TEX19, CBARP, FDX2, CSNK2A1, HMGN3, ANLN, EPB41L1, KIF14, MTSS1, CTNNAL1, SPG7,
RAD9A, RNF103, SRRM4, ASB16, DNAJB4, LMBRD1, MOB3C, OASL, SERPING1, SYNGR2, NEK6, GCAT, NFKB1, ARMH1, NHERF4, TRIM15, COQ10A, VARS2, YEATS4, BUD23, GNL1, PCDHGA3, STMN2, BCL7A, PDE6A,
BPGM, FUBP1, PIP4K2B, CHCHD7, PHF11, DDAH1, IRX4, SCUBE3, GNG4, GCNT1, FEM1A, SLC20A1, RPA3, PRKCH, PLAG1, FGD6, MARS1, DPYSL2, RCAN3, CHD9, BIRC5, CEBPA, SHMT2, GLT1D1, ALMS1,
PLA2G5, KLF9, ASPHD2, CLDN7, SLC1A3, WNT7B, FOXD1, RBBP7, PPM1A, PSMB5, SMTNL1, PDRG1, SGF29, ANKRD63, SLC39A10, OPA1, LAT, PRRC2A, RASGRF1, FOXQ1, WDR86, PAPOLB, MACROD2, RFC5, TEKTIP1,
GSTM2, ITGA6, TRPM7, RIPK3, CBLN1, CABLES2, TEDC1, PDE9A, SDHAF4, SLC37A3, DIDO1, ATP9A, TSPAN4, TSSK1B, BCL11B, TMEM147, EIF3H, TUBB, COBLL1, DIP2C, TRMT2A, MLXIPL, ZNF467, FBXO48, ALG2,
PYM1, JADE1, NID2, SALL1, JPH4, MTMR12, PMM2, SEC22C, BHLHE40, CCIN, MEX3D, THAP3, CARD10, APP, CCNK, GLB1, TIMM10, TMUB1, CATSPERZ, LCORL, MANBAL, AGPAT4, SEC23A, ABLIM1, SLK,
CFL1, QTRT1, MFAP2, UNG, ADCY4, AHSA1, ANKMY1, TNK2, STAG3, TNFRSF25, CD9, GMFB, WDR77, ZNF585A, NAGS, TBX3, DYNLT3, INO80B, DCTN2, GFM2, BRIP1, IER5L, WNT10B, MAOA, CDK13,
FBXL15, AQP12A, RASGRP1, CTXN1, PRKAG2, DET1, DYRK1A, S100A1, METTL4, FUT1, ARID5A, EPOR, TCEANC2, IGSF21, C5AR1, DISP3, RYK, SHMT1, EDN1, TRIM6, TNFSF13B, KIFC3, EIF3C, MFAP3L, JAM2,
H3C2, FBXL12, PIP5K1C, BCAS2, SETD6, TMEM201, NT5DC1, BGLAP, FLNA, DACT2, LCE5A, UBE3B, SNAP23, IL18, PGS1, SDHAF3, PLRG1, ECHDC3, CCDC9, TICAM1, SALL3, ID4, RPS14, ACTR8, AKAP12,
PIAS3, ZNF565, MDC1, CEMIP, BRPF3, ARID1B, GNAS, TMEM260, SLC71A2, CNIH4, HDAC7, SFR1, MAIP1, DYSF, ORC2, SNAP29, MEPCE, EBF4, HOGA1, VAT1, LTA4H, TEX12, MCRS1, N4BP2, AMZ1,
PIDD1, LIMK1, LMTK2, WBP11, SUPT3H, DDIT3, TMEM107, ACVR1B, GATA2, ATOX1, FOXN4, GPR3, RTN4, DHX35, SYNDIG1, FBXO6, SCFD1, GTF2I, NEXMIF, CALM3, CHMP1A, CKLF, TMEM168, TRAF4, HACL2,
HSBP1, EMC3, GEMIN7, SRRT, CRIP3, PLAUR, MTRES1, LIPA, ARHGEF4, PCED1A, ATG5, TMTC4, RNF167, DRG1, KCNJ4, WDR38, LCK, ICAM5, PCDHGB7, DMBX1, HSD17B2, CDK5R1, TNNC2, RHOD, UBE3C,
EPCAM, NOL12, SSH1, LHFPL3, LAMA4, EFNB1, MOGAT2, RPF1, ACADS, PRDM2, FAAP24, TMEM40, OXCT1, ZBTB7B, POLR3F, MGAT3, LCAT, KAT7, RPRD1B, DSCAML1, PSMB10, KCTD10, IRS2, PADI6, SHROOM3,
CHTF18, TRIM28, COLEC12, DBX1, TJP3, TRADD, POLDIP2, NPB, CCNC, GPSM3, EZH1, DFFB, GTF3C5, TMEM268, ATP5PB, POMT2, PGD, NUPR1, GOLM1, IZUMO1R, MSLN, ARID5B, TSPYL5, KIF21A, OLFM1,
B3GNT7, HYOU1, VPS4A, BAZ2A, HOXD1, MAP3K12, PLA2G1B, ZFR2, NSA2, GLRX3, TMEM68, CENPB, FOXR1, BRCA2, RNASEH2B, WTIP, OTX2, C5orf22, DNAJC9, ARMH3, RBM24, PPM1H, WDR74, C2CD4B, IKBIP,
CFAP410, RGCC, UNC5D, ABCC10, GTF2IRD2, POLDIP3, KCNJ10, MFSD12, DPCD, GAB1, RNF145, SMIM24, DCXR, ZNF827, TMEM14A, ALDH2, PDIA3, WNK4, SYNCRIP, IRX3, SEMA6A, FUS, CCR8, HSD17B14, ZCWPW1,
POLN, EVA1B, TRIM62, ARPC2, RSPH3, GPHN, PWWP2B, SLCO2B1, DNAJC22, OAZ1, NEFM, PLVAP, TUFM, POLR2E, PCDHGA8, TMEM177, SPATA33, WDR46, PFN1, FASN, CRIPTO, FANCM, POLR2M, CMC1, MCMBP,
PABPN1, AP3M1, DUSP23, THNSL1, NR0B1, WNT6, LYRM9, JAK3, MTHFR, PAQR4, RHOU, H3C6, TANC2, PARP14, ATP5F1D, RNF168, RFXAP, ST6GALNAC2, PGM2L1, CALHM6, GUSB, PAQR6, CCDC184, UBE2L3, EIF5A2,
NDUFAF5, LRRC8D, AQP7, USP22, SLC2A3, CAPN10, METTL3, SLC35F6, ENTPD4, MITF, ATP13A2, ZC3H12A, CLCN4, H2AZ1, PRRT3, NTN3, IGF1R, SAP18, GAPDH, PIRT, STK39, C20orf96, DCUN1D4, UNC13A, HILPDA,
RBBP5, ENGASE, TNS3, RRP8, NSUN5, HLA-DRA, SNX3, NRBF2, MYC, SYTL1, COMMD6, TMEM158, IFITM1, HSF4, DDX25, ARTN, EPHA7, SMARCAD1, ATF5, AIMP1, PIGS, CASTOR1, TADA2A, SLC5A5, SLC35B2,
PFN4, GSTZ1, FAM78A, TM9SF3, ZSWIM1, SRP9, CLCN6, PAQR8, B3GAT2, DPF1, CBX5, SOCS2, GPR84, ALDOC, IMPACT, COL1A1, GALNT6, PDCD6IP, KCNV2, DHRS4, KMT2C, ZNF768, MEST, MICAL1, CCBE1,
FBXL13, PLEKHG1, IGFBP3, CHRM4, CELSR2, PSMC3, ZIC2, SCG3, ERGIC2, FBXO15, KCTD8, ERN1, POLR1H, LHX3, RPL37, SLC5A3, KCTD17, SMARCA5, USP7, TMEM121B, SIAH1, RAVER2, CTNNB1, DENR, AGRP,
RDX, GART, PFKP, WBP2, HELZ, COX19, STYXL2, SLC7A9, GUK1, KDELR3, HYPK, TRIM33, RICTOR, MLF2, CHD3, RPS15A, EHMT2, THOC6, PRMT6, MRPL34, RALGPS2, IFT38, SCAMP2, ABL1, MAP2K7,
HEATR6, TUSC1, EPOP, RFX3, RASL10A, NOL3, GRHL3, TLE4, CIC, VPS41, KPNA2, RUNX1T1, GGT7, NUP210, DLX3, CEP112, ATF2, VIPAS39, RABGEF1, PCSK9, CUL7, BMPER, H2AX, OGDHL, PCDHGA2,
TNRC6B, SYT17, PDCL, MAZ, ARMCX1, DNAJC30, UBALD2, ZNF790, KRTAP10-7, OXR1, PANK4, TGDS, PAX7, DUSP28, ZMYND8, RELA, TBL1X, CCDC142, FBXO7, FGF12, AHNAK2, TXLNG, NEURL1, NSUN2, SLC29A2,
ADAP1, TBKBP1, RAD50, GABBR1, HMGB1, RNF207, TRIM10, NANOG, TEX264, TMTC2, PTPN9, AHCYL2, MED18, SDC4, SGTA, FOXL1, FBXO31, PCDHGB4, PIK3R1, FDXR, AMBRA1, TUBB2B, AMMECR1, TNNI3, GPR137,
GSG1, MFSD11, SH3GL1, NCAM2, WDR54, UBE2B, PROSER2, OPRK1, VDAC1, ATP6V0D1, TGOLN2, GNB2, ZFYVE16, DRC4, AIRE, SNAPC2, SHISA5, ZNF703, CYFIP2, H4C16, HEXIM2, SPOP, ATG9B, BAK1, ZNF629,
CD46, SDCBP2, IREB2, SLC25A32, MPLKIP, MBLAC2, B4GALNT1, TBC1D32, SMIM3, FNDC3A, AGAP3, DUT, TEAD4, DDX4, SLC22A13, FOXC2, APOLD1, NR2F6, NRSN2, KCNG1, RPS29, CD248, CHD2, PHLDB3, DMTN,
TIPARP, COL11A2, SLC9D1, METTL27, HR, SLC7A6, MAP4K5, FKBP3, EIF4E, EIF1AX, RAB3IL1, CTR9, DOCK1, APOC4, C1R, SIPA1, SLC35B3, YRDC, SRD5A1, ZBTB44, SIRT1, ERICH2, KCNC4, NFKBIA, KIF5C,
TIAL1, HES1, PANX1, RAB19, CSNK1G1, XTBD1, MIF4GD, SMG5, SMCHD1, DDX50, TMEM186, PDIK1L, S1PR4, RNF17, ERP29, STK40, COMTD1, ANK1, ZNF335, GNA15, SLC25A11, KMT2A, INSM1, TMEM266, SLF2,
ARRDC3, LAMC3, SHCBP1, FBXL8, PTPRG, TRIM24, OSBPL5, CD47, PCDHGB6, NFATC1, SLC16A14, F2R, GSKIP, POFUT3, HIPK4, HSPE1, SETD3, CSTF2T, TK2, ZNF428, PJA1, NFAM1, NPEPPS, ACOT2, TXNDC17,
PRELID2, RCN3, GTSF1L, HRC, SYNE2, CDKL3, DNAAF6, ACTR10, RARRES2, NR0B2, NAA16, ETS2, TSLIG1, EIF3A, ATF4, AQP2, RRAD, UCHL3, MYO1E, ZNF518A, NCDN, RBM8A, FGF6, PADI3, ZDHHC5,
CMTM8, HOXC10, ZPBP, STRN4, ANKFY1, MASP2, IL11RA, ZDHHC19, BARX2, FGF21, PABIR1, ELL2, KIF1C, ANK3, GRP, CACNA1D, PKD2L2, PRMT8, VTCN1, SUSD2, DTYMK, C12orf57, AOC3, TRIM44, RAD52,
ICAM4, RAPGEF3, CDK12, KICS2, HNRNPA1, DAAM1, BOLL, CBLN4, SH3BGRL3, NEK3, TAF8, SNAI1, ZNF267, ZC3H8, TM9SF2, PRR3, PPP1R9A, CNPY4, RPP25L, NPFF, LMX1B, PRMT2IP, SNRPB2, RGL2, MED26,
CNN2, NAP1L5, PLP2, LRFN3, TOR1B, LNX2, KLHL9, TNS2, RASIP1, ZBTB45, UBR7, HMG20B, MEAK7, TGS1, CSTB, MRPL55, GSDME, TMEM237, ODAD4, FRS2, ADGRG6, LSM8, TINF2, LHX1, CHRND,
PRMT5, ZNF91, COMMD9, RRN3, TEC, YTHDF2, SPRED2, CAT, SLC38A2, NFATC2, SMAP1, IFT57, ACAA2, BCL2L1, PPFIBP2, TMEM79, IFITM2, UBL5, STEAP3, DROSHA, PSEN1, ZNF628, RCBTB1, ATG2B, BTN1A1,
COXFA4L2, CDK5RAP3, SAPCD1, EGR1, SSX2IP, VGF, ZBTB2, CD99L2, ARL5C, PPP4R2, DEF6, SYPL2, SLC17A9, PBX3, ERI1, ZNF770, ANAPC11, NAIF1, RASSF3, STMN1, ZNF22, CBR3, ESRRA, LST1, SYP,
TMPRSS12, MAD2L2, PNPLA5, SUMO2, ZNF443, JOSD2, ITPKA, ECPAS, PEX10, AOX1, SRXN1, CHKA, GAMT, FAM117B, PEBP1, PLEKHA4, CHST7, PRKAB2, TOR1AIP1, CBL, CASTOR3P, AHNAK, HACD1, KDM3A, RPS19BP1,
MOCS1, NEGR1, KIF20A, LMNA, RTF2, SDF2L1, TPBG, BCKDK, ABCB10, ZNF319, CGGBP1, C2orf76, MLLT6, MNS1, UCK2, SNX18, MLPH, DNAJC27, EML6, PIP4K2C, THRA, BSX, PON2, FBXO46, USP9X,
SLC16A13, C1orf216, SLC26A5, GPCPD1, SLC48A1, E2F3, SLC35A2, DVL2, MFSD8, MDFI, WDR18, C9orf152, MUS81, PPP1R2, APOBEC1, PLS1, RANBP1, FBXO30, EPS8, SLC44A5, PEX26, MTMR2, SIGIRR, EPB41L3, WBP1,
TMEM88, MBD6, VMA12, EIF2B1, EIF2S3, TMEM243, TUBB4B, GASK1B, KHNYN, PELP1, CCDC117, NACC1, PIK3CD, FUT2BP, ATCAY, ARHGEF19, HES5, KCNH5, ZC3HAV1L, EIF2AK3, ZNHIT3, SMPD4, OSBP, MVB12B, TYW5,
DLG1, NUDT8, MMP15, RSAD1, CDKN1A, LRRC23, GFRA1, MCCC2, EGLN2, DOC2B, CD164L2, ZBTB14, OPALIN, NIPBL, PROZ, UTP11, LRRC10, TMEM239, SLC16A6, EIF4A3, CYTH3, DMPK, CSPP1, EIF5A, PLSCR4,
RTKN2, NRBP1, MCPH1, DTX4, DSE, ARHGEF2, HMGN1, RPUSD1, GPR157, RBMX, ST8SIA1, TLX3, BARD1, ATP5MC3, PCDHGA11, SLC25A25, MYG1, MYL12B, FPGS, CHAF1A, ZIC5, DAB1, PLCXD1, UBC, IGSF9,
ANKRD42, TRAM1, DYNC2H1, CXXC1, ABR, PTPN14, COP1, ARL8A, PNPLA1, SEC14L1, NKIRAS2, AJUBA, CLEC12A, LTB4R2, EIF3M, EDEM1, SESN2, PRKCSH, DPEP3, PARD6B, LIPE, AFMID, TTF2, RPS16, PDLIM7,
CYCS, POLR3G, DPEP1, CDC25B, NHLRC1, MYO1C, REEP4, SP4, SMARCD1, SMG9, C6orf136, PSMC6, NR3C1, ALX3, ATP5IF1, CMKLR1, HEMK2, DAZAP1, SPCS3, CAP1, TMEM184B, ABLIM2, ZNF24, ASTN2, ZBTB7A,
FAM168A, STK17B, SLCO2A1, NOTUM, PATL2, LAMB2, GLS, SLC16A3, CALCOCO1, NANOS1, SEC61B, ZNF318, IQGAP3, BAG3, STX5, CCDC43, DIPK2A, PRELID3B, HOXD10, RPH3A, TRIM29, INTS5, RHOB, DMAC2L, XRN1,
UBP1, ADCY8, TAB1, ACBD5, BOLA2, CAPN5, NCOR2, TPK1, FAAP20, UBE3D, NETO2, RBMXL2, SLC16A8, NIFK, KCNK13, YWHAZ, ALOX15, ITPRID2, RMDN2, DGKA, ZMAT3, BAHD1, EXOSC4, PAIP1, TIPE1,
LMBR1, ANGPTL8, DCTN6, KIF5A, SUPT4H1, ATF6B, TAP1, SAC3D1, ACTR2, HYKK, FLJ22184, SLC25A19, HSD17B1, TADA3, SUMF2, PDZD4, GAS2L1, HORMAD2, SCN1B, LTB4R, KRTCAP2, ING5, RPLP2, POGK, CCN1,
OTX1, MLLT1, CRCT1, ZNF395, ALYREF, MED6, IQCE, DIPK1A, RAP1B, KIF26A, FKBP10, BMPR2, GMPPA, ADK, TOX3, ABHD8, OVOL1, MCM2, GLRX, GNL2, RPS15, GEM, METTL9, C2CD5, CHST8,
TM7SF3, GSTO1, H4C2, TMEM59, CIDEB, SH3PXD2A, CDK14, RAX, CAB39L, DDX5, SOX2, MRPS6, SEC63, SAMD10, MCTS2, ACAD8, GJB2, IFITM5, TYRO3, DBNDD1, OLA1, TAF1C, HAPSTR1, INTS4, SIRT6,
PTPN13, IL12B, ALDH1A2, CEP89, ZNF644, ACBD7, NUP62, FSIP1, DCUN1D2, SLC46A1, GID8, SCARB1, FGF1, ID1, TRIM46, RRP1B, OPLAH, DUSP1, SEC22A, SPO11, AGER, ATG9A, C16orf90, PRKCZ, CTSW,
DPYSL5, RFC1, TSC22D1, CDC42EP4, RASA1, CATSPER2, PEX2, FOXF1, LEMD1, WDSUB1, PAK5, DHX15, NUAK1, TMEM53, UMOD, GLDN, CORT, PHF21B, USP29, CIT, CHRNB2, RPRM, THTPA, LYPLA2, COBL,
AGL, N4BP3, MAPK7, POLL, FOXJ1, TMEM229A, ENO3, VPS16, ALCAM, EPHA10, LYRM7, DAP3, GRTP1, GPR162, TESC, MCAT, HOXA6, PSMD6, POLR1D, SRSF2, OSR2, OLIG2, CNIH3, GCA, ACVRL1,
KIAA0753, EHMT1, DHH, UBE2E2, COX6B2, ZDHHC18, CCDC158, SHANK3, AEBP2, E2F2, DGKE, APOC2, ZNF296, CLCF1, DYNC1I2, KDM3B, EFNA4, PBX2, APLP1, EYA4, PPP1R12A, PDE4A, RPL10A, RFWD3, MAPDA,
C8orf48, DPY19L3, ADAMTS10, CKB, UBXN2A, PIGY, DGCR2, OBI1, LDB1, TCEA3, SLC10A7, MAD2L1, ACSS2, ADCY3, EPN1, SH2B1, DIS3, ZFHX2, MUL1, RPP38, AKAP1, GLUD1, PLOD2, TTC13, SPEG,
PSMB9, FGF4, SLC25A33, DNMT3L, TBX2, ELOVL6, FLNC, SFXN3, CYRIB, PUS3, SLC6A6, TMEM278, RGL3, PGBDF, LDLRAP1, MYO16, CCNI, ABTB3, GPANK1, FHL3, AMPD3, TLX2, CD151, SH3RF3, HOXA5,
FBLN1, BEND6, TCHP, ARL6IP1, ESF1, ZC3H7A, DYNC1H1, SH2B3, GABRA4, GNAI3, PGC, MEIG1, PLEKHF1, MED30, DEPDC1B, KLHL28, ANKRD24, NIN, MDK, BRAT1, GRK6, PADI4, ADAMTS19, ANKRD40, UGCG,
KLF4, NDUFS7, CCDC97, ARPC4, EDNRB, DKK4, TMEM64, ARHGAP27, PEG3, CPSF4L, RNF112, ZYX, PCDH9, PLXND1, EXT2, AANAT, MNX1, XRCC1, SRM, KRTDAP, SNRNP70, FAM3A, NKAPL, BLCAP, VAX2,
FANCD2, SYNPO, ERCC6L2, VEZT, ALG10B, TMEM54, SHLD2, AGBL5, HDHD3, EDC3, RGMA, SMIM14, RTRAF, DNAJB3P, STAMBP, TAF6, KANSL3, MSI1, ANKZF1, HLA-G, ADAT1, HMGA1, RUSF1, ACTN1, RPL21,
RPS17, TOMM6, ORAI1, MSL3, DLX5, CEBPB, AGK, LIN37, CHST12, ZNF280D, FNTB, DMRTA2, EFNA3, H3C3, CMAS, KLHDC10, ARHGEF16, FOXO6, RBBP4, ID2, MARK2, GDF3, DEDD2, ABCB8, RTN4RL2,
PTPN18, EFNA1, CRYBB3, SYNGR1, MYLK3, ATE1, PABPC4, SAA1, ARV1, TGIF1, PDLIM1, RAB4B, PTPN6
